# Cellular retinaldehyde binding/alpha-tocopherol transport

Organism: Homo sapiens
Source: Harmonizome dataset InterPro Predicted Protein Domain Annotations
Set type: protein domain
Association: protein-protein domain associations by sequence similarity to domain signatures
Measurement: association by computational motif search

Genes (10):
CLVS1, CLVS2, RLBP1, SEC14L2, SEC14L3, SEC14L4, SEC14L5, SEC14L6, TTPA, TTPAL

Link: https://www.ebi.ac.uk/interpro/entry/IPR001071
